# ultrastructure

Organism: Homo sapiens
Source: Harmonizome dataset Phosphosite Textmining Biological Term Annotations
Set type: biological term
Association: protein-biological term associations by occurrence of biological term in abstracts of publications describing phosphosite on protein
Measurement: association by text-mining

Genes (280):
DAPK1 ACE EIF4EBP1 ROBO1 GRIA1 DAB1 PAK1 STXBP1 MAPT PDGFRA GSK3A HSPB1 AURKB TP53 MEF2A CEP55 COIL AKT1 CD46 ESPL1 CCDC88A MYL9 PSMC5 DYNLT1 LCK
STX1B ITGB2 MYO6 KALRN STMN1 CDC25B NBN CALD1 BAIAP2 EPS15 TOP2A SUGT1 GSK3B GAP43 CACNA1C GJD2 CDK1 AP2B1 SPRY2 AQP2 BCL2 ATXN1 PRKCG WWOX MAP3K11
MAPK14 NEUROD1 CD79A DIAPH2 LIMK2 PPP1R12A SRC ENAH PDE10A GJA1 VASP OSBP NGFR MYO5A MAPK9 MTOR DAG1 TIAM1 KRAS H3C1 KCNJ16 CDKN1B STK26 PLK1 GIT1
INCENP CREB1 PI4KB HSPB6 PTK2 STAT3 MAP2K1 DCC FSCN1 CRMP1 RHOB TPT1 KIRREL1 RDX BRSK1 NGEF GRIN2A GPHN BRCA2 FYN DLG4 GRIA4 NSFL1C NTRK1 SDC2
ASGR2 TEX14 MYL12B CRK RAB3IP CTNNB1 SPACA1 POLR2A PDGFRB PAH NEFL CAV1 DOK1 SH3PXD2A BUB3 H1-2 STAT5B PHB2 IRS1 PRC1 RASSF1 INPPL1 ATM CLIP1 FLRT1
USO1 GRIN1 OPRK1 SLC12A1 VIM MCAM SYN1 RPS6KB1 MAP1B H3-3A RHO NPHS1 SIRT2 MAP4 KRT8 M6PR HELB TRPV1 PIP4K2A F11R SNCA SIRPA RIMS1 AQP9 CDC20
CAMK2A NOLC1 ACP1 DRD3 MAPK3 PAM KRT18 EIF2S1 SHC1 RPS6KA1 EGFR CHEK2 FSCB TP73 ARHGEF2 FECH COX4I1 RANGAP1 PRKCZ SNAP23 AURKA MITF TTN STK38 PRKCH
EZR MYBPC3 JUN NR4A1 SMURF1 L1CAM EIF4E CPEB1 SORBS3 PANX2 EPHB2 CFL1 RB1 RAB11FIP5 RET MECP2 PPP1R12B PRKCI MAP2K6 PXN SYP EPHA4 STMN2 ULK1 BAD
GRIN2B DNM1L GRIA2 EPHA3 GOLGA2 CETN2 DBNL DCX ADD1 PARD3 COX5A NUP210 PTPRE DNM1 LIMK1 CLDN5 MAP2 PTK2B CACNA1B SSH1 SLC12A3 ANXA1 SLC18A3 RPS6KA5 LCP1
MAPK1 SPTBN1 BAX STK39 ITGB4 NTRK2 DSTN NOS1 MSN CBX5 RPS6 NPM1 LY6G6F ELAVL1 MFN2 MYLK TNKS TAOK2 TERF1 SLC12A2 ITGA4 NEFM CHGA ESR2 MPIG6B
PPP1R9A PAK5 DLG1 SYT12 IGF1R YES1 OCLN ITGB1 CAMK2B PTEN ATF2 HCK STX1A KIF23 AAK1 GFAP GMFG MPZ ITPKA GORASP2 FLNA ABI1 CHAT CHEK1 GEM
DCTN1 GABRB2 SMC1A YWHAZ CDCA8
